# Myofibroblast, Lung, Lung adenocarcinoma

Organism: Homo sapiens
Source: CellMarker 2.0
Tissue: Lung
Condition: Lung adenocarcinoma

Marker genes (2):
- ACTA2 (actin alpha 2, smooth muscle): experiment (PMID 34764257)
- RGS5 (regulator of G protein signaling 5): experiment (PMID 34764257)

Cell Ontology: CL:0000186
Papers: Deciphering cell lineage specification of human lung adenocarcinoma with single-cell RNA sequencing. Nature communications 2021 (PMID 34764257)
